# muscle weakness

Organism: Rattus norvegicus
Source: Rat Genome Database, Mammalian Phenotype annotations

loss of muscle strength

Genes whose perturbation gives this phenotype (2):
- Lepr (leptin receptor): PMID:32710530
- Dmd (dystrophin): PMID:25310701; PMID:25005781; PMID:41502415

Identifier: MP:0000747
Parent terms: is a abnormal muscle physiology
